Compound: CHDI 00484077
Species: Homo sapiens
Database: Probes & Drugs

Targets (11):
- HDAC1 (histone deacetylase 1): biochemical pActivity 4.77
- HDAC2 (histone deacetylase 2): biochemical pActivity 4.57
- HDAC3 (histone deacetylase 3): biochemical pActivity 5.0
- HDAC4 (histone deacetylase 4): biochemical pActivity 8.0; cellular pActivity 7.4
- HDAC5 (histone deacetylase 5): biochemical pActivity 7.7
- HDAC6 (histone deacetylase 6): cellular pActivity 4.66
- HDAC7 (histone deacetylase 7): biochemical pActivity 7.7
- HDAC8 (histone deacetylase 8): biochemical pActivity 5.7
- HDAC9 (histone deacetylase 9): biochemical pActivity 7.52
- KCNH2 (potassium voltage-gated channel subfamily H member 2): biochemical pActivity 5.41
- NCOR2 (nuclear receptor corepressor 2): biochemical pActivity 5.0
